lamin filament
Xenopus tropicalis, Gene Ontology annotations

Any of a group of intermediate-filament proteins that form the fibrous matrix on the inner surface of the nuclear envelope. They are classified as lamins A, B and C.

Identifier: GO:0005638
Synonyms: type V intermediate filament
Parent terms: is a intermediate filament; part of nuclear lamina
Aspect: cellular component
Evidence codes: IBA biological aspect of ancestor

Genes annotated directly (1):
- narf (nuclear prelamin A recognition factor): is active in, IBA
